# nuclear pore cytoplasmic filaments

Organism: Candida albicans SC5314
Source: Gene Ontology annotations
Aspect: cellular component
Evidence codes: IBA biological aspect of ancestor

Filamentous extensions on cytoplasmic face of the nuclear pore complex (NPC). In S. cerevisiae, Nup159p, Nup82p, and Nup42p contribute to the cytoplasmic filaments. In vertebrates, Nup358 is a major component.

Genes annotated directly: part of, IBA (8):
CAALFM_C405180CA, TLO1, GLE1, CTA2, CAALFM_C306440WA, NUP159, CTA24, TLO9

Identifier: GO:0044614
Synonyms: cytoplasmic fibers of the NPC; cytoplasmic fibers of the nuclear pore complex
Parent terms: is a nuclear protein-containing complex; part of nuclear pore
